Gene set: TG(20:2n6/o-18:0/22:5(7Z,10Z,13Z,16Z,19Z))
Species: Homo sapiens
Database: Harmonizome dataset HMDB Metabolites of Enzymes
Link: http://www.hmdb.ca/metabolites/HMDB53651
Set type: metabolite
Association: protein-metabolite associations by manual literature curation
Measurement: association by literature curation

Genes (34):
APOA1, APOA4, APOA5, APOB, APOC3, APOE, CD36, CEL, CES1, CETP, CPT1A, CPT1B, CPT2, DGAT1, DGAT2, LIPA, LIPC, LIPE, LIPF, LIPG, LPL, MGLL, MOGAT1, MOGAT2, MOGAT3,
MTTP, P4HB, PLB1, PNLIP, PNLIPRP1, PNLIPRP2, PNPLA3, PNPLA4, SLC27A1
